Organism: Rattus norvegicus
Source: Gene Ontology annotations
Aspect: cellular component
Evidence codes: ISO sequence orthology

Genes annotated directly (2):
- Pdgfb: part of, ISO
- Pdgfa: part of, ISO

GO term: platelet-derived growth factor complex
A protein complex consisting of two chains of platelet-derived growth factor (PDGF) subunits. PDGF dimers bind to PDGF receptors in the plasma membrane and induce receptor dimerization and activation. PDGFs are involved in a wide variety of signaling processes. PDGFs are found in all vertebrates where at least 2 different chains (A and B) exist. In human (and other mammals), four types of PDGF chains (A, B, C, and D) are known which form five different dimers (AA, AB, BB, CC and DD).
Identifier: GO:1990265
Parent terms: is a growth factor complex
